Spotty hypopigmentation
Homo sapiens, DisGeNET, all sources

UMLS: C3806178
Class: Finding

Score 0.1 to 0.3 (6):
- BLM (BLM RecQ like helicase)
- EDN3 (endothelin 3)
- CRIPT (CXXC repeat containing interactor of PDZ3 domain)
- ABCB6 (ATP binding cassette subfamily B member 6 (LAN blood group))
- EBP (EBP cholestenol delta-isomerase)
- FERMT1 (FERM domain containing kindlin 1)
